Gene list: Osteomyelitis
Species: Homo sapiens
Database: Enrichr library Jensen DISEASES
Set type: genes associated with a disease
Resource: http://diseases.jensenlab.org/

Genes (21):
PPP3CA LPIN2 CRP IL1RN PSTPIP2 SMUG1 SCARNA9 BMP2 IFNGR1 SNORD81 ZNF799 SUMF2 HNRNPUL2 IBSP CLEC2B IL1B TNF TNFSF11 CLCN7 NAA50 BCO1
